Malignant neoplasm of prostate C3 PROSTATE
Homo sapiens, Enrichr library UK Biobank GWAS v1

Set type: genes mapped to variants associated with a trait
Resource: https://www.ukbiobank.ac.uk/tag/gwas/

Genes (29):
ITGA6, TAB3, MSMB, TBL1X, IRX4, SPINT2, PDLIM5, BHLHA15, BIK, HOXB9, SLC22A1, TH, NKX3-1, OTX1, KRT8, NUDT11, HNF1B, TEX11, KLK3, FOXP4, JAZF1, HOXB13, TERT, MYEOV, TET2,
POU5F1B, CHMP2B, HLA-C, SKIL
